Organism: Gallus gallus
Source: Gene Ontology annotations
Aspect: biological process
Evidence codes: IEA electronic annotation

Genes annotated directly (2):
- CTSH (cathepsin H): involved in, IEA
- LAT2 (linker for activation of T cells family member 2): involved in, IEA

Further genes annotated to more specific terms (196):
A0A3Q3ASC7, A0A8V0X4K5, A0A8V0X4T0, A0A8V0X6J6, A0A8V0X6W0, A0A8V0X6W5, A0A8V0XA14, A0A8V0XCU2, A0A8V0XE51, A0A8V0XJ34, A0A8V0XS33, A0A8V0XU73, A0A8V0XYT6, A0A8V0YKA4, A0A8V0YTA4, A0A8V0YZ20, A0A8V0YZA1, A0A8V0YZN7, A0A8V0YZP4, A0A8V0YZS7, A0A8V0YZX2, A0A8V0YZX3, A0A8V0Z0H2, A0A8V0Z0Z1, A0A8V0Z212,
A0A8V0Z6S0, A0A8V0Z7M0, A0A8V1A2V7, ABL1, ALPK1, BCAR1, BCL2, BECN1, BG1, BG3, BG5, BG8, BGV, BIRC8, BLEC1, BLEC3, BMX, BTK, BTNL13, BTNL14, BTNL15A, C1orf106, C3AR1, C5AR1, CCDC92,
CD14, CD247, CD276, CD28, CD38, CD3E, CD40, CD79B, CD8A, CGAS, CHUK, CMKLR1, DDX41, DENND1B, DHX58, EIF2B1, EIF2B2, EIF2B3, EIF2B4, EIF2B5, FCER1G, FER, FYB1, FYB2, FYN,
GATA3, GPLD1, GRB2, HHLA2, HSPD1, ICOSLG, IFIH1, INFG, IPO5, IRAK2, IRAK4, IRF5, IRF7, ITK, KHDRBS1, KIT, KLHL6, LCK, LOC100857817, LOC101747821, LOC101748987, LOC101751912, LOC107049158, LOC107049168, LOC107050724,
LOC107053306, LOC107053324, LOC121106473, LOC121106480, LOC121106949, LOC121110775, LOC121110778, LOC121113232, LOC121113234, LOC121113327, LOC121113331, LOC121113333, LOC124416945, LOC124417056, LOC415616, LOC427665, LRRC19, LY96, MAPKAPK2, MAPKAPK3, MOG, MYD88, MYO1G, NCKAP1L, NFATC2,
NFKB1, NFKBIZ, NOD1, NOS2, NR4A3, OTU, PCASP1, PDE4B, PDE4D, PHB2, PIK3AP1, PLEKHA1, PRAM1, PRKCB, PRKCE, PTPN22, PTPRC, RAB11FIP2, RC3H1, RC3H2, RELA, RFTN1, RGCC, RIPK2, RNF144A,
RNF34, RPS6KA3, S100A14, SH2B1, SH2D6, SIVA1, SKAP1, SLC39A6, SYK, TEC, THEMIS, THY1, TICAM1, TIRAP, TLR15, TLR16, TLR17, TLR21, TLR2A, TLR2B, TLR3, TLR4, TLR5, TMEM173, TNFRSF21,
TNIP2, TNIP3, TRAF3IP3, TRAF6, TRIL, TRIM25, TXK, UNC93B1, VAV3, VTCN1, WNK1, YLEC12, YLEC44, YLEC46, YLEC50, YLEC53, YLEC62, YLEC8, YWHAE, ZAP70, ZC3H12A

GO term: immune response-regulating signaling pathway
The cascade of processes by which a signal interacts with a receptor, causing a change in the level or activity of a second messenger or other downstream target, and ultimately leading to the activation, perpetuation, or inhibition of an immune response.
Identifier: GO:0002764
Synonyms: immune response-regulating signalling pathway
Parent terms: is a signal transduction; is a regulation of immune response
Child terms with annotated genes: immune response-activating signaling pathway (192); immune response-regulating cell surface receptor signaling pathway (158)
